# regulation of protein localization to chromatin

Organism: Bos taurus
Source: Gene Ontology annotations
Aspect: biological process
Evidence codes: IEA electronic annotation; ISS sequence or structural similarity

Any process that modulates the frequency, rate or extent of protein localization to chromatin.

Genes annotated directly (2):
- VCP (valosin containing protein): involved in, IEA; ISS
- SETD2 (SET domain containing 2, histone lysine methyltransferase): involved in, IEA

Further genes annotated to more specific terms (7):
PIAS4 AURKB PRKACA VRK1 CDK9 JAK2 SIRT6

Identifier: GO:1905634
Synonyms: regulation of protein localisation to chromatin
Parent terms: is a regulation of protein localization
Regulates: regulates protein localization to chromatin
Child terms with annotated genes: negative regulation of protein localization to chromatin (7); positive regulation of protein localization to chromatin (2)
